C-C chemokine binding
Rattus norvegicus, Gene Ontology annotations

Binding to a C-C chemokine; C-C chemokines do not have an amino acid between the first two cysteines of the characteristic four-cysteine motif.

Identifier: GO:0019957
Parent terms: is a chemokine binding
Child terms with annotated genes: chemokine (C-C motif) ligand 2 binding (1); chemokine (C-C motif) ligand 12 binding (1); chemokine (C-C motif) ligand 7 binding (3); chemokine (C-C motif) ligand 19 binding (1); chemokine (C-C motif) ligand 21 binding (1); chemokine (C-C motif) ligand 5 binding (4)
Aspect: molecular function
Evidence codes: IBA biological aspect of ancestor; IDA direct assay; IEA electronic annotation; ISO sequence orthology; ISS sequence or structural similarity

Genes annotated directly (9):
- Ackr1 (atypical chemokine receptor 1 (Duffy blood group)): enables, IEA; ISO
- Ackr2 (atypical chemokine receptor 2): enables, IBA; ISO
- Ackr5 (atypical chemokine receptor 5): enables, ISS; ISO
- Ccr1 (C-C motif chemokine receptor 1): enables, IDA PMID:11091494; ISO
- Ccr3 (C-C motif chemokine receptor 3): enables, IBA; ISO
- Ccr5 (C-C motif chemokine receptor 5): enables, ISO
- Ccr6 (C-C motif chemokine receptor 6): enables, IBA; IEA; ISO
- Cxcr4 (C-X-C motif chemokine receptor 4): enables, IBA; ISO
- Zfp36 (zinc finger protein 36): enables, ISO

Genes annotated directly: enables, IBA (10):
Ccr10, Ccrl2, Cxcr3, Ackr3, Cxcr5, Cx3cr1, Cxcr1, Ccr9, Cxcr2, Ccr8

Further genes annotated to more specific terms (3):
Ccr1l1, Ccr2, Ccr7
